Disease: immunodeficiency 97
Species: Homo sapiens
Database: Alliance of Genome Resources disease annotations
Description: A T cell and NK cell immunodeficiency that is characterized by variable features and and that has material basis in compound heterozygous mutation in the PIK3CG gene on chromosome 7q22.
Identifier: DOID:0061067
Synonyms: IMD97; immunodeficiency 97 with autoinflammation
Parent terms: is a autosomal recessive disease; is a T cell and NK cell immunodeficiency; is a Hereditary Autoinflammatory Diseases
Evidence codes: IAGP association of genotype and phenotype

Associated genes (1):
- PIK3CG (phosphatidylinositol-4,5-bisphosphate 3-kinase catalytic subunit gamma): implicated, IAGP
